# CEMDR

Organism: Caenorhabditis elegans
Source: WormBase anatomy annotations

Male specific cephalic neurons (programmed cell death in hermaphrodite embryo) open to outside, possible function in male chemotaxis toward hermaphrodite.

Genes expressed here (34):
- atp-2 (ATP synthase subunit beta, mitochondrial): WBPaper00024944
- ccpp-1 (Cytosolic carboxypeptidase 1): WBPaper00040278
- ceh-30 (Homeobox protein ceh-30): WBPaper00031298; WBPaper00031299; WBPaper00035931
- cho-1 (High-affinity choline transporter 1): WBPaper00049020
- cil-7 (CILiary localization): WBPaper00046900
- cwp-5 (Coexpressed With Polycystins): WBPaper00036024
- daf-19 (RFX-like transcription factor daf-19): WBPaper00037652
- daf-37 (G-protein coupled receptor daf-37): WBPaper00041157
- dmsr-12 (G-protein coupled receptors family 1 profile domain-containing protein): WBPaper00065100
- enpp-1 (Ectonucleotide pyrophosphatase/phosphodiesterase C27A7.1;NUC domain-containing protein): WBPaper00062669
- F49C5.12 (uncharacterized protein): WBPaper00055648
- flp-19 (WANQVRF-amide): WBPaper00024197
- gpa-15 (Guanine nucleotide-binding protein alpha-15 subunit): uncertain, WBPaper00003465
- ida-1 (Receptor-type tyrosine-protein phosphatase-like ida-1): WBPaper00004433
- klp-6 (Kinesin-like protein): WBPaper00025021
- lov-1 (Location of vulva defective 1): WBPaper00003680; WBPaper00005642; WBPaper00024944
- mcm-3 (DNA replication licensing factor MCM3): WBPaper00062669
- nphp-1 (Nephrocystin-1-like protein): WBPaper00025076 | uncertain, WBPaper00025119
- nphp-2 (ANK_REP_REGION domain-containing protein): WBPaper00040842
- nphp-4 (uncharacterized protein): WBPaper00025076 | uncertain, WBPaper00025119
- osm-3 (Osmotic avoidance abnormal protein 3): WBPaper00040278
- osm-6 (Intraflagellar transport protein 52 C-terminal domain-containing protein): WBPaper00002980
- osm-9 (Ion transport domain-containing protein): WBPaper00031243
- pkd-2 (Polycystin-2): WBPaper00003680; WBPaper00004854; WBPaper00005642; 5 more
- sid-2 (Systemic RNA interference defective protein 2): WBPaper00062669
- srd-32 (Serpentine receptor class delta-32): WBPaper00065100
- srg-5 (Serpentine receptor class gamma-5): WBPaper00053510
- stam-1 (Signal transducing adapter molecule 1): WBPaper00030801
- tba-6 (Tubulin alpha chain): WBPaper00036195
- tbb-4 (Tubulin beta-4 chain): WBPaper00036195
- trf-1 (TNF Receptor Associated Factor (TRAF) homolog): WBPaper00055648
- ttll-11 (Tubulin polyglutamylase ttll-11): WBPaper00053343
- unc-17 (Vesicular acetylcholine transporter unc-17): WBPaper00049020; WBPaper00055982
- unc-86 (Transcription factor unc-86): WBPaper00049020

Identifier: WBbt:0004943
Parent terms: is a independent continuant; is a CEM; is a embryonic cell
